Organism: Caenorhabditis elegans
Source: singleCellBase
Tissue: Embryos

Markers, PMID 31488706 (5):
- slt-1 (Slit homolog 1 protein)
- mlt-8 (uncharacterized protein)
- nhr-67 (Nuclear hormone receptor family member nhr-67)
- nhr-25 (Nuclear hormone receptor family member nhr-25)
- mlt-11 (Papilin)

Cell type: Head hypodermis, Embryos
Papers: C. elegansA lineage-resolved molecular atlas of embryogenesis at single-cell resolution
